Phenotype: saccule
Species: Danio rerio
Database: ZFIN single-gene phenotypes, by affected structure or process
Description: Otolith organ comprised of the macula saccule and sagitta. The lagena is part of the pars inferior. The saccule functions in the detection of sound and movement.
Identifier: ZFA:0000428
Synonyms: sacculus
Parent terms: is a anatomical entity; is a multi-tissue structure; part of otolith organ; part of pars inferior ear
Child terms with annotated genes: sagitta (21); macula saccule (11)
Aspect: zebrafish anatomy

Genes whose perturbation gives this phenotype (11):
- dcdc2b (doublecortin domain containing 2B): (hair cell decreased amount) s356tTg + MO3-dcdc2b ZDB-PUB-150121-4
- dhx38 (DEAH-box helicase 38): (decreased amount) dhx38<hzu20/hzu20> ZDB-PUB-250126-14
- ripor2 (RHO family interacting cell polarization regulator 2): (hair cell decreased amount) sqet4Et + MO1-ripor2 ZDB-PUB-140625-2; (hair cell decreased amount) sqet4Et + MO2-ripor2 ZDB-PUB-140625-2
- pi4kb (phosphatidylinositol 4-kinase, catalytic, beta): (cilium decreased amount) pi4kb<zf3540/zf3540> ZDB-PUB-201229-18
- s1pr2 (sphingosine-1-phosphate receptor 2): (decreased size) WT + MO1-s1pr2 ZDB-PUB-131122-15
- prps1b (phosphoribosyl pyrophosphate synthetase 1B): (epithelium decreased area) sqet4Et + MO1-prps1b (AB) ZDB-PUB-190316-9; (otolith decreased area) AB + MO1-prps1b ZDB-PUB-190316-9; (hair cell decreased amount) sqet4Et + MO1-prps1b (AB) ZDB-PUB-190316-9
- myo6a (myosin VIa): (decreased size) AB + MO3-myo6a ZDB-PUB-220326-5
- kif15 (kinesin family member 15): (hair cell decreased amount) s356tTg + MO2-kif15 ZDB-PUB-220405-11
- pgk1 (phosphoglycerate kinase 1): (hair cell decreased amount) pgk1<x40/x40>; s356tTg ZDB-PUB-200428-2
- phf8 (PHD finger protein 8): (hair cell decreased amount) s356tTg + MO1-phf8 ZDB-PUB-201218-4
- prps1a (phosphoribosyl pyrophosphate synthetase 1A): (otolith decreased area) AB + MO1-prps1a ZDB-PUB-190316-9; (epithelium decreased area) sqet4Et + MO1-prps1a (AB) ZDB-PUB-190316-9; (hair cell decreased amount) sqet4Et + MO1-prps1a (AB) ZDB-PUB-190316-9; 1 more

Further genes annotated to more specific terms (31):
atp2b1a, cdc14b, chd7, cldn3c, cldn7a, cldn7b, cod, ext2, get1, gfi1ab, gjb8, lmx1bb, lrrc23, mcp1, mib1, mif, mir15a-1, mir18a, mko, nfe2, nherf1a, otogl, peb, rsph3, rsph4a,
smo, sox2, tecta, ter, trmu, vdrb
